# PRDM6 (PR/SET domain 6)

Organism: Homo sapiens
Source: ChEA3 tissue library, all tissues
Content: genes co-expressed with the factor in samples of this tissue

Co-expressed genes (300):
TAC4, RP1-130L23.1, C10orf53, RP11-747H12.5, RNF113B, PUS7L, RP11-12A20.7, DNAAF2, TCF21, TRIM53BP, TCHHL1, CMIP, PRADC1P1, UBA5, FAM27D1, HOXD1, GABRB2, MARCHF3, FAM180B, FBXO4, ATP11A, POLR3DP1, HNRNPLP1, PPIC, SPATA2P1,
PLBD2, POLR1B, NEUROG3, RP6-24A23.6, WNT2, SHCBP1L, MEOX2, HOXA11, HOXC11, BNC2, DCAF4L1, NOX4, HOXD10, IRS4, APOL5, SPO11, KASH5, DCN, RP11-1217F2.22, RP3-393P12.1, SCB-64M4.1, DUXAP7, CCDC110, TMEM212, EN2,
PNMA5, TBX2, MROH9, RP11-484L7.2, CCDC178, BASP1P1, TDRD6, HOXD11, ZNF703, RP11-452D2.2, TATDN2P3, COL14A1, NKX2-4, NR2F2, CCDC125, HERC5, TBX4, HOXD13, NUP98, LASP1NB, GDF10, TRIM64B, JCAD, RP11-795H16.2, RFPL4B,
MROH2A, PLEKHH2, FOXC1, SYCP1, COL3A1, ZNF292, TUSC1, RP11-432M8.8, HMGN2P40, FRG2B, COLEC12, RP11-113C12.4, ROS1, AC118758.1, TBX5, C8orf44, TRIM49D1, SSU72L6, TRIM53CP, KANK2, STK31, LHCGR, LY6G6E, FRG2C, TRIM43,
BAGE5, LIFR, GFY, BCOR, RP11-366M4.19, OBP2B, TRIM43CP, RP11-432M8.11, ZNF200, HACE1, TPSP2, TRIM49D2, PSMA8, SSU72L4, SSX7, USP17L2, MAPK6P3, RP11-1109M24.14, CICP16, LRFN1, TRIM49C, PRDM11, ZNF343, BMPER, PRDM13,
TRIM43B, PCDHA5, ADGRD1, TRIM51BP, CPEB1, CLN5, MYLK, KDM4E, ONECUT2, ARIH1, NID2, FZD1, PGM5, FOXD4L5, RP11-814E24.3, KLHL32, RPL7L1P5, MATR3, CCT7P1, RP11-618P13.1, RP11-226L15.1, TRIM53AP, PRR23D1, CES5A, PIEZO2,
PCDHGB1, SSU72L5, SCN7A, HOXC4, TNFRSF13C, CDC14B, ERVW-1, REXO1L1P, HOXA5, EMP2, URI1, EID3, SIX1, TRIM49B, C1DP2, SORCS3, PAXBP1, AC009336.19, RP11-263C24.3, EDEM3, MTAP, CCN5, ANKLE1, TSPYL6, SSU72L2,
RP11-22B10.3, RP11-296A16.1, CCT6P4, RP11-694O4.1, ADH1B, IREB2, ARHGAP28, GPR32, MIPOL1, COL21A1, FNDC10, ALG13, HOXB6, KPNA5, NAALADL2, COL6A6, ZNF782, KLHL15, LAMA4, DYRK1A, NPEPPS, NR2F1, PRKRA, RP11-432M8.17, RBM14-RBM4,
CATSPERT, ZNF807P, CTD-2014N11.1, TRPV1, ZNF493, RP11-341D18.2, CTD-2561J22.2, HLA-DQB2, SPATA6, C1DP4, HTR3E, RP11-368M16.3, SPATA22, ZNF711, NLRP11, NEFHP1, IGF1, FAT4, PAWR, FEM1B, BBX, NBPF9, PABPC1L2B, TDRD5, YTHDC2,
CDRT4, HOPX, TRAPPC8, RP11-319C21.1, POTED, NAALAD2, KRTAP26-1, RP11-397P13.6, GABRP, SCARA5, USP6, GOLGA2P11, RP11-613E4.5, BP-21201H5.1, CLDN14, PRR23D2, SLC34A2, PTGIS, RPL21P38, PTK2, HORMAD2, ITGA8, MFAP4, NDNF, RARRES2P4,
B4GALNT2, GATA6, YAF2, RPS6KL1, ZNF402P, TTPAL, USB1, TMEM45A, REV3L, MS4A6E, PHF8, ZNF705G, TEX13D, ZNF664, HOXD9, SCML1, ACTG2, C14orf39, FBLN1, GUCY1A1, AC114812.9, AMOTL1, PODN, AMOT, DCHS2,
BCAS3, HSPE1P11, UBR5, TRIM49, LRRIQ3, RASEF, NF1P9, MACC1, NMRK1, RP11-167N24.3, PRR20C, ADAMTSL3, VEGFD, RP11-686D22.10, FOXI2, NIPBL, MYH11, C1QTNF9, SULF1, PHC3, APLF, ARHGAP10, ONECUT3, AXDND1, TBC1D8B
